Organism: Homo sapiens
Source: Enrichr library Virus-Host PPI P-HIPSTer 2020
Set type: human proteins that interact, or are predicted to interact, with a virus or viral protein
Resource: http://phipster.org/

Genes (77):
VCP, ABCC2, ABCB8, MSH2, ABCA10, SQSTM1, ABCC10, NBR1, CTNNB1, ABCA5, ABCA1, ABCB10, ABCC1, ABCB5, TK1, ABCD2, SUMO2, ABCA6, TRIM28, TAP1, RAD23B, SRC, ABCB11, ABCG4, RPS27A,
SUMO1, STAT3, ABCG8, BRCA1, UBB, VCAM1, VARS1, ABCC3, APP, EZR, ABCC12, ATM, MSN, ABCA7, OPA1, ABCC8, TRIB3, STAT1, ABCC6, TERF2, ABCG2, CFTR, CSNK2A1, ABCA9, TARS1,
CDK2, ABCF3, TAP2, HSPA4, ABCG1, ABCA2, ABCC5, ABCA12, ABCC11, GRB2, HSPA5, ABCA13, ABCA3, ABCB1, UBD, ABCF2, ABCB4, ABCC9, FN1, ABCA8, CBL, UBC, NEDD8, ABCE1, ESR1,
BAG3, ISG15

Gene set: Human mastadenovirus B encapsidation protein IVa2 (gene: IVa2)
